Organism: Homo sapiens
Source: ChEA3 tissue library, lung
Content: genes co-expressed with the factor in samples of this tissue

Co-expressed genes (300):
WDR4, AURKB, VAX2, CDCA3, RP11-475E11.9, CTD-2139B15.1, GBX2, DAP3, DDX12P, FAHD2A, PITX3, DHX37, TROAP, EXOSC3, LRPPRC, RP11-109L13.5, RP5-862P8.3, DDX31, CCDC142, SACK1D, RP11-474G23.1, CCDC137, PTCD3, RMND1, CTB-60B18.22,
WRAP53, RCC1, PUS7, AJM1, CTD-3105H18.16, UFSP1, CT62, LNP1, OR10AE3P, RBM14-RBM4, RTEL1, NOP2, RP11-49P4.7, RRM2, ABCC11, TCHH, C19orf81, ADGRF3, C1orf122, NOP58, MECR, MMP17, RPS6KB2, CALR3, CLNS1A,
CTPS1, PHOSPHO2, H4C16, PARPBP, ZNF786, PSMD1, HCG4P5, PMS2P1, CHTF18, TAF13, RRP9, ISL2, RRP7BP, PUS1, AC006486.9, METTL1, TIMM44, AF131216.1, AC145212.1, AC006538.4, ST7L, PDSS1, WDR70, GARIN5A, HJURP,
AC141586.5, DNAJC11, CTB-14A14.2, AC005307.3, ACAD9, KLF2P3, KIF4B, TEKT4P2, KCTD13, ANAPC7, CLTA, CDCA2, UNCX, GAPDH, RAD51AP1, CDC6, ATXN7L2, C12orf57, H2BC13, RBM15, TRAIP, AC104532.2, RFC5, BOLA2P1, HIGD2B,
RNGTT, ZNRF2P3, ZNF852, PMS2P4, H2BC7, NUP43, GPHN, MELK, H2AC3P, RP11-77K12.1, EID2B, MAP3K14, BRME1, RP11-977G19.10, CTD-2583A14.10, ADCK5, SPMAP2L, FOXL2, KHDC4, REEP4, SEMA4D, SEPTIN7P9, ZNF586, SRSF2, FANCA,
PHF23, DAMA-236L13.20, DBF4B, DDX52, USP39, H2BC15, OR8B9P, AC004987.10, TGIF1, UBE2C, CROCCP2, ZC3HC1, ENOX2, TIGAR, PMS2, NPHP3-ACAD11, RP11-262H14.5, SHC1, FAM216A, TMEM217, TMCO6, MRM1, NDOR1, MYBBP1A, SLC45A1,
H2AC10P, VCP, FLAD1, TFAP2A, AC037459.4, POLR2D, NUP88, HROB, CCR10, CKS1B, CIP2A, RP1-34B20.21, PRKRIP1, NOM1, DDX27, L3HYPDH, DDN, CLPB, MCM10, PPAN, NAGS, PANK4, CTC-512J12.6, DNAAF19, RAD54L,
PARN, PMS2P2, GATA4, PPAT, H4C3, SUV39H2, RP11-22B23.1, ZNF280C, C5orf34, HELLS, PPIA, DLX2, NOC4L, ALKBH1, FANCG, RP11-540D14.8, AC018712.2, EMG1, SMG5, RNF216, PEX14, MRPS30, GCFC2, FBF1, HNRNPAB,
MAGOHB, RP1-313L4.4, RLIG1, TMEM79, ABCB8, B9D1, TFB2M, NAA10, KICS2, CCDC71, THUMPD2, SART3, ZNF775, SNRPA, HAPLN2, PKMYT1, DIAPH3, ADRA2C, UTP14A, RP11-302M6.4, ZNF584, PMF1-BGLAP, EXOC6B, H4C8, ALG8,
LIPT2, TRIM37, IGF2BP3, DHDDS, ZNF696, CTD-2006C1.13, GOSR2, RP1-169K13.3, HOXD11, TEPSIN, UTP15, TRMT10C, RP11-196G11.1, POLR3B, UBE2T, POLR1E, PYCR3, RBM19, RNF126P1, ZNF79, H2BC26, MNAT1, EZH2, H4C5, RNF121,
XXBAC-BPG246D15.9, LARS2, TEAD4, ELAC2, TOMM5, BUB1, CEP295, COQ2, PPIH, H3C8, TRMT11, MCIDAS, DPY19L2P3, BCL2L12, CHCHD3, FAF2, GFM1, UBE2S, RP11-33B1.1, QTRT2, VSIG8, ITFG2, NOL10, AC027612.6, DOHH,
RAD18, CH17-270A2.2, TXNL4A, POLR2A, KLF14, SPC24, NMT1, IGHMBP2, RP11-1021N1.1, FANCB, POLH, H2AC11, TOE1, SLC4A7, RFC3, PHF20, SIRT6, FAM135A, ZNF8-ERVK3-1, PSMC3IP, TPM2, KCNK15, TEDC1, TEX22, KLHL31

Transcription factor: TIGD6 (tigger transposable element derived 6)
